Signature: Leukemia_Sanchez-Guijo08_65genes
Species: Homo sapiens
Database: GeneSigDB
Description: SuppTable2r Genes with a mostly unknown biologic function 
Tissue: Leukemia
Study organism: Human
Platform: affy_U133A
Source paper: PMID 18722011, SuppTable2r1

Genes (61):
AC114737.5 RIPOR1 WDR77 SHROOM2 C1D PSG9 PDZRN3 MINDY1 SERPINF1 YIPF2 LARP1 SNAP25 ZMIZ2 RP11-193H5.2 TRIM10 FSCN3 DRC11 DCTN1 HRG HSPA13 SDC1 ATXN10 NSFL1C MYO5C SAMSN1
ZC3H14 TBC1D9B KRT2 PRELP RCN3 EMC7 LGALS14 ZDHHC14 ZNF536 ESS2 URB1 ZDHHC3 ODAM LARP4B KRT4 SYNJ2 SDF4 EFR3B GRIP2 RIF1 MROH7 KDM6B PSG6 MYH9 ACRV1
WDTC1 AFF2 COL1A1 SPAG11B SMTN PDGFD DOCK6 TBC1D16 LGALS8 PMS2P9 RFPL3
